# G33791AF

Organism: Homo sapiens
Source: Harmonizome dataset GlyGen Glycosylated Proteins
Set type: glycan
Association: protein-ligand (chemical) associations curated from protein association studies
Measurement: association by literature curation

Genes (84):
A2M, ADAMDEC1, ADAMTS13, ADGRF5, ADGRL4, AHSG, ALCAM, ANPEP, APOH, ART4, AZGP1, B3GNT2, BTD, CACNA2D1, CD163, CD44, CDH2, CDH5, CDHR5, CLU, CNDP1, CNTN3, CNTN4, CP, DBH,
EGFR, ENPEP, ERAP2, ESAM, F5, F8, FAM20C, FCGBP, FETUB, FGFR4, HEG1, HP, IFNAR1, IL1R2, IL6ST, ITGA5, KLKB1, KNG1, LAMA2, LAMB1, LAMC1, LAMP1, LCAT, LEPR, LGALS3BP,
LRP1, LYVE1, MAN2B2, MARCO, MGAM, MRC1, MSLN, NRG1, NTRK2, ORM1, ORM2, PECAM1, PLG, PLXNB2, PON1, PTK7, PTPRG, PTPRK, PTPRM, QSOX1, SELL, SEMA4D, SERPINA1, SERPINA3, SERPING1,
SIGLEC14, SLC3A2, TEK, TNC, TREML2, TXNDC15, VASN, VCAN, VTN

Link: https://glygen.org/glycan/G33791AF
